Phenotype: increased gamma-delta T cell number
Species: Mus musculus
Database: Mouse Genome Informatics, Mammalian Phenotype annotations of single-gene genotypes
Description: greater number of immature or mature T cells expressing an gamma-delta T cell receptor complex
Identifier: MP:0008346
Synonyms: increased gamma-delta T lymphocyte number; increased gamma-delta T-cell number; increased gamma-delta T-lymphocyte number
Parent terms: is a increased T cell number; is a abnormal gamma-delta T cell number
Child terms with annotated genes: increased mature gamma-delta T cell number (5); increased dendritic epidermal T cell number (1); increased memory-marker gamma-delta T cell number (6); increased CD5-positive gamma-delta T cell number (4); increased KLRG1-positive gamma-delta T cell number (1)

Genes whose perturbation gives this phenotype (22):
- Il17ra (interleukin 17 receptor A): Il17ra<tm1.2Kurs>/Il17ra<tm1.2Kurs> PMID:22951726
- Id3 (inhibitor of DNA binding 3): Id3<tm2.1Cmu>/Id3<tm2.1Cmu> PMID:21857655
- Traf3ip3 (TRAF3 interacting protein 3): Traf3ip3<tm1b(KOMP)Wtsi>/Traf3ip3<tm1b(KOMP)Wtsi> PMID:26195727
- Dph6 (diphthamine biosynthesis 6): Dph6<tm1a(KOMP)Wtsi>/Dph6<tm1a(KOMP)Wtsi>
- Ccr9 (C-C motif chemokine receptor 9): Ccr9<tm1Lov>/Ccr9<tm1Lov> PMID:11884450
- Rhoh (ras homolog family member H): Rhoh<tm1Brak>/Rhoh<tm1Brak> PMID:17119112
- Fas (Fas cell surface death receptor): Fas<lpr>/Fas<lpr> PMID:7540652
- Gmds (GDP-mannose 4, 6-dehydratase): Gmds<tm1a(KOMP)Wtsi>/Gmds<tm1a(KOMP)Wtsi>
- Bcl11a (BCL11 transcription factor A): Bcl11a<tm1Ngc>/Bcl11a<tm1Ngc> PMID:12717432
- B2m (beta-2 microglobulin): B2m<tm1Jae>/B2m<tm1Jae> PMID:1346234
- Cgrrf1 (cell growth regulator with ring finger domain 1): Cgrrf1<tm1b(KOMP)Wtsi>/Cgrrf1<tm1b(KOMP)Wtsi>
- Ikzf1 (IKAROS family zinc finger 1): Ikzf1<tm2.1Smale>/Ikzf1<tm2.1Smale> PMID:24013668
- Zdhhc2 (zinc finger, DHHC domain containing 2): Zdhhc2<em1Eko>/Zdhhc2<em1Eko> PMID:33488612
- Il17a (interleukin 17A): Il17a<tm1Yiw>/Il17a<tm1Yiw> PMID:23064362; Il17a/Il17f<tm1.1Impr>/Il17a/Il17f<tm1.1Impr> PMID:22770884
- Ptcra (pre T cell antigen receptor alpha): Ptcra<tm1.1Shoy>/Ptcra<tm1.1Shoy> PMID:21030681
- Il17f (interleukin 17F): Il17a/Il17f<tm1.1Impr>/Il17a/Il17f<tm1.1Impr> PMID:22770884
- Camsap3 (calmodulin regulated spectrin-associated protein family, member 3): Camsap3<tm1a(EUCOMM)Wtsi>/Camsap3<tm1a(EUCOMM)Wtsi>
- Arhgef1 (Rho guanine nucleotide exchange factor 1): Arhgef1<tm1a(EUCOMM)Wtsi>/Arhgef1<tm1a(EUCOMM)Wtsi>
- Cxcr2 (C-X-C motif chemokine receptor 2): Cxcr2<tm1a(EUCOMM)Wtsi>/Cxcr2<tm1a(EUCOMM)Wtsi>
- Xpnpep1 (X-prolyl aminopeptidase (aminopeptidase P) 1, soluble): Xpnpep1<tm1a(KOMP)Wtsi>/Xpnpep1<tm1a(KOMP)Wtsi>
- Tcra (T cell receptor alpha chain): Tcra<tm1Mjo>/Tcra<tm1Mjo> PMID:7991563
- Cog6 (component of oligomeric golgi complex 6): Cog6<tm1a(EUCOMM)Wtsi>/Cog6<tm1a(EUCOMM)Wtsi>

Further genes annotated to more specific terms (9):
- Bach2 (BTB and CNC homology, basic leucine zipper transcription factor 2)
- Itk (IL2 inducible T cell kinase)
- Sik3 (SIK family kinase 3)
- Prkab1 (protein kinase, AMP-activated, beta 1 non-catalytic subunit)
- Hbs1l (Hbs1-like (S. cerevisiae))
- Sit1 (suppression inducing transmembrane adaptor 1)
- Ttc7 (tetratricopeptide repeat domain 7)
- Lat (linker for activation of T cells)
- Rwdd1 (RWD domain containing 1)
